# transcription factor TFIIF complex

Organism: Gallus gallus
Source: Gene Ontology annotations
Aspect: cellular component
Evidence codes: IEA electronic annotation

A general transcription initiation factor which in humans consists of a heterodimer of an alpha and a beta subunit. Helps recruit RNA polymerase II to the initiation complex and promotes translation elongation.

Genes annotated directly (1):
- GTF2F2 (general transcription factor IIF subunit 2): part of, IEA

Identifier: GO:0005674
Parent terms: is a RNA polymerase II transcription regulator complex; part of RNA polymerase II, holoenzyme
